# ZNF79 (zinc finger protein 79)

Organism: Homo sapiens
Source: ChEA3 tissue library, other lower GI
Content: genes co-expressed with the factor in samples of this tissue

Co-expressed genes (300):
RPL7AP4, CTF2P, DHRS2, RP11-1029M24.1, RP11-360O19.5, RP11-79L9.2, SEPTIN7P9, FAM90A1, ASB9P1, OR7E163P, RP11-95M15.2, GAGE2E, MTND4P2, LARP1P1, SPINK6, HMGB3P27, GLRX3P2, RP5-854E16.2, SETP2, VDAC1P3, AC008069.2, RPL12P7, CTD-2666L21.2, RP11-397G5.2, AC138035.3,
TRAV22, KRT19P2, AC139143.2, RPS3AP33, SETP21, RP11-578F21.6, AC000095.9, RPL35AP19, PDILT, LARP4P, TLE1P1, CHRNB3, CDC42P5, RPL17P3, RPS11P5, RPL23AP52, MBL3P, FER1L5, AP000350.10, SNHG28, UBBP2, RP11-296A18.5, CTB-85P21.1, TPBGL, CTA-351J1.1,
RPL34P1, GAPDHP70, RAB3A, RPS18P9, RPL23AP43, KRT8P8, RP11-558O12.1, UBE2HP1, HYAL3, SDR16C6P, RNF26, CDKL4, MRPS9, RP11-226E21.4, RPL23AP75, HMGB1P26, RP11-57B24.1, CRYBB2, ASLP1, GOLGA8Q, RPS8P10, RBM4B, UTP4, ZNF629, THYN1,
RP11-89K11.1, FAUP1, AGAP2, PVRIG2P, GOLGA2P8, ZC3HC1, POLR1E, PDLIM2, RPS4XP17, CDIP1, ZBTB46, HOXA6, ZNF746, EVA1C, SLC25A19, WNT4, LMX1B, ARSJ, LARP6, PNPLA4, P2RY4, RP11-592N21.1, TMEM256-PLSCR3, HOXD11, FCHO1,
POMGNT2, TAF12, RP11-983G14.3, CDC123, AC007906.1, DIO3, EEF1A1P22, GAPDHP1, NPIPA5, PRR13P5, AC105052.1, GNL3LP1, RP11-445N18.3, KRT8P39, ERICH6, RP11-709P2.1, AK1, P4HA2, TMSB15B, EIF2B2, EEF1A1P30, PRMT2IP, CSDC2, RPS4XP16, RP11-6K23.1,
RP11-570G20.1, RPSAP54, ABC7-42404400C24.1, RHOQP1, SCLY, COPZ2, CTD-2349P21.1, RP11-727F15.14, ZNF628, POLR1H, LEPROTL1, FHL3, KRT18P12, RPL3P3, SETMAR, ZBTB16, PODNL1, ACTBP2, IL17B, OLFML3, UBBP3, XXBAC-BCX105G6.12, RP3-391O22.3, ADAT1, RP11-30B1.1,
MRPL46, RPL13P12, HUS1, APBA2, RP11-136C24.3, SP3P, CLEC18C, UBBP4, AC006116.20, NXN, SPACA6, LINGO2, MOCS3, TRIM50, RP11-157G21.2, TSKU, AF186192.5, GARNL3, POMT1, LY6E, CENPBD1P, PRMT5, CD27, TTC4, RTN4RL1,
DUXAP9, CORO2B, FKBP11, FDPSP2, RP11-383G6.4, TNFSF12-TNFSF13, NKAIN3, ASIP, ASH2L, CATSPERZ, TRIM65, SLC38A5, RPL35AP32, DEXI, CCDC28B, P2RX6, FKBP7, TCF7L2, PRAF2, AC068522.4, RPS2P52, GRHPR, SNX8, ULK4, C9orf50,
HSPA14, RCC1, FOXL2, RBP1, MRPL36, TP53RK, GLB1L2, CIDECP1, AC018638.1, RPL7P13, RP11-777J24.1, KCNIP3, DNPH1, CTD-2666L21.1, KLK8, DPYSL4, S100Z, BCAS3, GEMIN7, FAM110B, RP11-12M9.4, FAM86B3P, SYNDIG1, HNRNPA1P22, CARD9,
WNT2, CCNB1IP1, HNRNPUP1, ASMTL, APOD, UTP11, RP11-460N20.7, RP11-730A19.5, TAS1R3, MINDY4, NKX6-2, IGHGP, RPL13AP7, ZFP92, SELENOM, SLC29A3, ULK4P3, PRM3, ZNF169, PARVB, TULP3, FAM86JP, HSD17B14, P3H3, TANGO6,
HAND2, TUBB2BP1, NBEAL1, RWDD2B, GTF2IP13, ATF7, SLC24A3, BRD3OS, FAM86C1P, PGAM1P5, PCBP3, SNCAIP, HEATR6, TWIST2, SUGT1P3, FAM238B, PLPP1, RP11-402G3.3, FNDC4, CYP11A1, FABP5, GAL3ST4, PRR16, ADISSP, RP11-15H20.8,
CTU1, SIMC1, AC027612.6, MRPL45, AMY2A, KCNG2, RPL37A, WNT5B, PAXX, EEFSEC, GSTM3, HEMK2, IGBP1, SLC27A3, KCTD11, FARS2, AC012314.1, AC012314.2, AC012314.3, AC012314.4, AC012314.5, AC012314.6, NOB1, SDK1, HNRNPA3P11
